Gene set: PMC6932815-ppat.1007634.s015.xlsx-ST5 DGE ELF1-R8AvIFN48-mock Lfc-Ensembl Gene Id ELF1
Species: Homo sapiens
Database: Enrichr library Rummagene transcription factors
Study: PMC6932815
Set type: gene sets mined from supplementary tables of open-access papers
Resource: https://rummagene.com/

Genes (1047):
PDE1B, SORL1, LPO, ANKS4B, POU5F1B, NEK5, PLIN2, SH2D1B, PDLIM3, PIK3AP1, LAP3, NT5DC2, GNG10, PRSS12, DDC, HDAC5, CLDN23, ESRRG, DDIT3, NID2, MARVELD3, CGB2, IFI27, CPB2, NTF4,
SH3BP1, UGT2B4, CACNB2, TFCP2L1, SYPL2, SLAMF1, ACP3, RUFY4, RIMS2, CORO1A, GALNT15, FAIM2, KDM4E, FOS, HACD4, NINJ2, TBX1, ALPG, MYZAP, APOL1, SRPX, LHB, PPFIA4, EXOC3L1, RASGRP3,
ATPSCKMT, PCDH1, TMEM63C, NTSR1, UGT2B10, C2, GPR85, GSTA1, SYT7, SAA2, APOBEC3B, RET, SLCO2A1, FBLN5, ZNF471, ACY1, KHDRBS3, LAD1, CACNA1C, GPSM3, SARM1, SERPINB5, PTPRH, GJC3, SGK2,
ARMH1, ITGA2, PCDHB8, PPL, DNAI1, JMJD7-PLA2G4B, LHFPL6, CDH5, ATP10A, GBP7, AGR3, FAXDC2, FMOD, CLCN1, PAX4, ADGRL3, MALRD1, CD6, FMO5, GRHL2, C4B_2, NFAM1, ADRB2, SLC44A4, CCL20,
SMPDL3B, PCDHA2, DNAH3, HCK, ARHGEF38, FNDC3A, GLUD2, UGT2B11, CDKL5, OAS2, CLTRN, HSH2D, PTPRB, FSD1, ZBP1, CD300LF, ROR2, H1-3, ZMYND15, ITGB6, PSG1, S100A3, F13B, MAGED1, FXYD2,
DTX3L, SECTM1, GCAT, NLRC5, UBA7, REEP6, TENT5B, B2M, ADAMTS20, PCDH18, AMOT, HLA-DRB1, KCNJ18, DNAH17, ENTREP1, XAF1, LCN2, CTNNA2, SIX3, NCKAP1L, PLEKHH1, GALNTL6, IRF7, ARMCX1, PTPN22,
SEMA6B, C1QL4, IRF1, ADH1B, TFPI2, BATF2, HCAR2, NKAIN4, ZNF426, SLC7A8, ACHE, CD33, REC8, MUC16, SPTBN5, SLC60A1, GSC, LIN7A, UGT2B17, H2AC4, ITM2A, ARHGAP31, TRO, PPP1R1A, LRP2BP,
CMKLR1, APOBEC3G, LAMP3, AKAP3, STAC2, SUSD4, PCDHB6, SPINK1, GPR3, NLRP4, GBP4, SLC25A28, RSAD2, PIERCE2, TMEM158, CYP2J2, GDF15, PCDHA8, ZNF385C, ZNF365, DUSP5, CATSPERB, THY1, PLCXD3, CCDC38,
EPHA1, ADGRG1, NKX3-2, TMEM45B, IL24, PSG8, CA11, SEMA3E, CXCL10, ADAM19, UNC5A, HSD17B14, ABCG1, GSN, TMEFF2, MAPK8IP2, GSTA5, PDE1A, GPR176, SEMA3D, DAPK2, PML, GJB1, SULT2B1, CXCL1,
AVPR1A, PDZD4, ZNFX1, ALPI, VWA2, LIPA, PAX2, SFRP1, IFIT2, PARP12, HLA-DRB3, ATF3, SCIN, PTGER4, MDK, LRRC66, TRIM31, NPTX1, CFB, RAB9B, OASL, FYB1, THEMIS2, FAM131B, CGB1,
CFAP70, KLF6, CPLX2, ERFL, ANGPT2, CGB5, KIF5A, PSG3, H2BC11, STYK1, SLC17A7, TAS2R3, PRDM6, POLR2M, ALPP, RFPL3, ANKRD29, TOX, KIF20A, RERG, TNFRSF1B, ASIC1, MYO1F, TMEM255B, GIMAP6,
UBE2QL1, C1QTNF12, LANCL3, HK2, FAP, TNNI3, MYH15, SLC11A1, CD274, PNPT1, AZGP1, RHCG, VDR, SERPINA10, CAMK2B, PDCD1LG2, IL22RA1, ELFN1, IFIT1B, KCNS3, BCHE, SOX7, TBXA2R, SCUBE1, HS6ST2,
CKMT1A, GMPR, RAMP2, NOS1, TMPRSS3, MMP13, XDH, GIMAP4, SPTLC3, NR1I2, LZTS3, CRYBG1, SLC14A1, ABCC12, GABRB2, PARP10, SH3RF3, IFITM2, GIP, KCNK6, CRACR2A, SNCG, UGT2B28, VIL1, SYK,
SBK1, ELOVL3, PLB1, RNF213, CHAC1, CAPN8, UNC5D, TAP2, FREM1, TRANK1, NOS2, ENTPD2, LOX, TRIM38, OTOA, SCN3B, CHRD, DIRAS1, BIN2, DUOX2, ELMO1, CTSL, SUSD3, TMEM140, CACNA1I,
ATP5MC1, KRT33A, ST6GAL1, RPH3A, GJB4, IFNL3, SULF1, DACT1, APOL6, PCDHA3, CRTAC1, ENTPD8, SH2D3C, TNFRSF14, PHF11, PLAT, MAT1A, ST8SIA5, NAT8, IFIT1, ANO4, USP18, NRGN, MAFK, SAV1,
TNFSF10, NHERF4, SYT12, MAK, SCN3A, GATA5, NSG2, CRMP1, PCDHGB1, NOS3, DLX1, PLXDC1, SLC4A8, PLCD4, HAND2, CASP1, LIPC, ZEB2, TRPC3, FIBCD1, LY6E, HNMT, TTBK1, HRH2, ENDOD1,
CR1L, RDH12, TRIM21, PARP14, C3, EDAR, TNFSF13B, KBTBD13, FXYD6, PCK1, CFAP65, LRRC19, SACK1B, L1CAM, NEURL3, RFPL1, CEACAM7, AKAP12, CALY, TAGAP, CCDC85A, TMEM139, PCDHB10, H2BC5, IFI27L1,
PIK3IP1, KANK3, TNFSF14, KCNMB4, STK32B, GRHL3, FEZ1, RAB17, SELENBP1, SPACA4, OVOL2, GIMAP1, SYTL1, MAFA, NAT8B, MMP2, C1S, AIFM3, DBNDD2, CCR4, NPM2, MASTL, PDZK1P1, RTEL1, TEKT3,
LRRC4B, SRPX2, UGT2B15, PKD2L1, CBLN2, FYN, OLR1, ST8SIA1, MX1, USP41P, SAA1, NRXN3, RETNLB, UNC5B, PLPPR1, RIMKLB, SLC5A2, SELENOP, BMP2, PSG6, WARS1, CD207, RFPL4A, CD53, CD68,
ADGRG3, MYO7B, NME1-NME2, PDZK1, SOCS1, RHOJ, ACTN2, H2AC25, EIF2AK2, CCL24, H2AC8, SLC9A4, CDC42EP5, SYNE2, NCOA7, TRIM14, FCRLB, ITGAL, B3GNT6, TRPV4, PLEKHB1, PROC, ST6GAL2, DHX58, RTL9,
NTNG2, S100A5, PDE6A, NR4A3, MCAM, PDGFRL, FLT3LG, KCNJ3, STC1, USP44, BIRC3, UBQLNL, COL6A1, TSPAN18, JPH3, SIGLEC15, ITGB3, TNN, C4B, SLC12A9, ERFE, CR1, LSMEM2, ISM1, MMRN1,
ADORA1, SAMHD1, TRABD2B, TREX1, CHGA, GCNT4, CFAP90, CHST2, KDM4D, PATL2, ADARB1, PPM1K, ELN, RTN2, FCRLA, KCNV1, DENND1C, DDO, PF4V1, KCNK5, N4BP3, BST2, TMEM151A, CRYL1, GPR143,
AIF1, ZSCAN18, CALHM5, SLC3A1, TLR4, KLHDC7B, CCR7, ANXA9, TF, APOL3, ISG20, OLFML2B, TAP1, TCHH, CRYM, CDIP1, HEY1, CTSV, CDKN1C, SLC16A2, VAMP8, LIFR, AIM2, XYLT1, SLC2A12,
RICTOR, TMEM25, GGTA1, NEXN, NPC1, ACTRT3, CEACAM6, STMN4, CORO2B, HELZ2, TMEM26, IFITM3, FOXD1, LRG1, CACNA2D2, PF4, TRIM50, DNAAF6, DNAAF11, IL18BP, RIGI, ANKRD45, SLC15A3, AGT, MYOM1,
FOXD3, TMPRSS4, PROX1, EPCAM, PCDHB13, GBP3, HABP2, GFRA1, CSF2RB, IL15RA, S100A4, TMEM198, KCTD12, SCGN, SIGLEC6, TIPE1, POU5F1, KCNJ12, ST6GALNAC2, HRK, IFI44L, IL1R2, KIF26B, NPY2R, SYNGR3,
IFI27L2, UBE2L6, ADRA2A, IL6, CDH24, RASD1, BRINP3, COL6A3, GBP1, CGB8, CYP4F3, CLIC5, H2BC18, CD55, FST, CGB7, MDGA1, NME2P1, FNDC4, MAL2, KLF8, IRF9, HLA-DRB4, LHFPL4, ADH1A,
KIAA2012, EPSTI1, TRIM40, TFR2, SSTR1, ANGPTL1, HAL, IL3RA, SLC6A17, ARHGDIB, APOD, ACOT11, STAT1, IFI35, PDE11A, RENBP, PRSS35, PCDHB9, PSG7, MX2, TRIM2, SAMD9L, CTSO, CDHR5, ISG15,
ENG, SERPING1, SLCO5A1, TRIB3, SLC16A3, FAM107A, ATP12A, CD300C, TTC29, CCDC80, TSPAN8, LGALS3BP, SP140L, CD14, PRR15L, IL11, HERC6, ACSBG1, ABCB4, N4BP2L1, APOBEC3F, G0S2, NT5C3A, SLC9A3, MCEMP1,
GRIN3A, HDAC9, H2BC13, NECTIN4, ABLIM2, PLSCR1, LAMC2, INHBE, MAJIN, METRNL, SHANK1, HLA-DRB5, TMC4, CALB1, IFNL1, NYNRIN, ESRP1, NCF2, CMPK2, NCALD, PRRX2, OR2B6, NFE2L3, PIP, APOBEC3H,
RNASE6, ANKRD53, GREM1, KIAA1755, PI4K2B, TGM2, LAMP5, CHRM1, CXCL2, ZNF429, SLC30A3, BCAS1, PCDH15, PMAIP1, B3GALNT1, PGC, ILDR2, KIRREL2, SPOCK3, IL12A, SLCO1A2, OTOF, MEIG1, RINL, NELL1,
KRT4, PKHD1, YPEL4, PYHIN1, SLC1A2, CPN1, RNF128, NPFFR2, SNAP25, SLC51B, IFIT3, PLA2G10, RAB42, NRARP, PNLDC1, GGT5, FXYD6P3, TMEM47, VPS25, SMIM45, ACO1, MT2A, RTP4, GCOM1, NR4A1,
LGALS2, C1R, PCSK9, PCYOX1L, USH1C, SPATA9, TEX15, DNER, RASIP1, IL4I1, C1QL1, SACK1E, SP110, PRRG2, GSTA2, GJD3, ARID5A, GRIP2, GDNF, BARX1, RPS6KA5, WFDC2, DEPP1, FSCN2, ACE2,
SWT1, IL1RN, TRPA1, RRAD, SLC38A11, ADAMTS1, EGR1, BLZF1, OAS3, KLRG2, IFIH1, PCDH10, MAFF, LRATD1, MT1X, STAT2, GSTA3, TNC, STARD4, SDK2, CHRM4, PCDHA9, TNFRSF11B, RNF19B, CRISP3,
LNX1, IFITM1, PFKFB4, AIF1L, CDK14, OR2AG1, BMERB1, TDRD7, SMOC2, PPP1R15A, CDK5R2, ARHGEF4, GRHL1, GBP5, NKAIN1, HAO1, MRAP2, HPD, WNT7A, ANKFN1, HGF, GBP2, RGS22, GJB2, CNR1,
BTC, IFNL2, GNG2, DRC7, TIPE3, CNRIP1, SP140, NIM1K, QPCT, ALDH1A2, SERPINA6, SERPINA5, NTRK3, F12, RASAL1, ESAM, NOD2, PLEKHA4, ARL11, TTR, TYMP, IL20RA, PTGIR, RPS6KC1, NTN1,
PCDHA13, DKK3, CA9, WHRN, BRSK1, CRYGN, CD38, FCHO1, HMX1, TNFAIP3, STING1, CGB3, PDE1C, ATP2C2, RHBDL1, PIF1, TNS2, IL31RA, ALKAL1, LGALS9, PSG4, MNDA, GIMAP5, SHD, ICAM1,
PLA1A, PRODH, LGALS9B, LGALS9C, SLC17A4, PHACTR3, APOBEC3D, IL21R, CDC42BPG, CYP1A1, OAF, PPM1N, CRIP1, ASMT, CX3CL1, IZUMO1R, CXCL11, SP100, BMPER, TPD52L1, MYL11, CXCL3, ENPP5, KLHL4, IDO1,
PRSS51, ACP7, SLC5A11, UGT2B7, GALNT6, MAOA, TRIM69, ST14, CKMT1B, SLCO4C1, CCNA1, EDDM13, PROS1, RFPL2, N4BP1, PARP9, TLR3, PLA2G4C, COL28A1, PLXNA4, NPR3, DHRS2, CCDC183, CEACAM21, ERP27,
MB, PGF, LRRC36, ACOT4, PCDHA6, BCO2, HCAR3, BRCA2, LCP1, SPHK1, PLXDC2, MAF, LUM, OR2AG2, SPNS2, H1-6, NR2E1, PLA2G4B, OAS1, CARMIL2, DCHS2, FLRT2, DDX60, CSF1, KLK4,
H1-0, ADGRA1, AOC1, ACKR4, APOL4, HBEGF, GLUD1, TMOD1, CNTN1, CEACAM1, LBP, ATP1B2, ARHGEF5, OVGP1, ARC, APOL2, BCL2A1, ELAPOR1, MEIOSIN, COL13A1, STK32A, SHFL, PDE3A, IL2RG, HMGCS2,
ACVR1C, KLF11, GPRIN3, TAPBPL, IFI44, CGNL1, KANK4, NTN5, TOR1B, RIPOR2, VWA3B, PSMB9, PREX1, CFAP99, ADCY5, CLDN7, CRIP3, C4A, KDM4F, APOH, NKX3-1, ADH1C, TMEM40, RFPL4AL1, NMUR2,
L3MBTL4, PTPRR, TRPV3, DNALI1, PSG9, BLNK, SEPTIN4, ADAMTS15, PRDM16, IL7R, NME2, IRAK3, CFTR, CXCL16, GALNT3, MASP1, CIB4, PDZD2, CEACAM5, PRRT4, IGFBP1, FBP2
